Organism: Homo sapiens
Source: Enrichr library BioPlex 2017
Set type: proteins that physically interact with the named protein or belong to its complex
Resource: http://bioplex.hms.harvard.edu/

Genes (12):
FBXW5, FERMT2, HSPB8, MRM1, OPTN, RNF19B, TMEM266, TRIM35, TSPYL6, USP46, VSX2, WDR48

Set: WDR20
